Organism: Homo sapiens
Source: CellMarker 2.0
Tissue: Kidney
Condition: Renal cell carcinoma

Marker genes (2):
- E-cadherin: experiment (PMID 32503552)
- L1CAM (L1 cell adhesion molecule): experiment (PMID 34099557)

Cell type: Epithelial cell, Kidney, Renal cell carcinoma
Cell Ontology: CL:0000066
Papers: CircTLK1 promotes the proliferation and metastasis of renal cell carcinoma by sponging miR-136-5p. Molecular cancer 2020 (PMID 32503552) | Single-cell analyses of renal cell cancers reveal insights into tumor microenvironment, cell of origin, and therapy response. Proceedings of the National Academy of Sciences of the United States of America 2021 (PMID 34099557)
